GeneRIF Biological Term Annotations
Organism: Homo sapiens
Source: Harmonizome
Statements describing functions of genes distilled from biomedical publications

## k11
Genes: ETV6, HSP90AA1, PIAS3, UBE2D1, UBE2S

## astemizole
Genes: CYP24A1, CYP2J2, VDR

## semicircular
Genes: CHD7, COCH, HMX3, NTN1, SOX10

## drb11302
Genes: HLA-DQB1, HLA-DRB1

## trabeculae
Genes: IVL, TNNI1

## pkck2
Genes: CDH1, CDH2, CSNK2A1

## mirna216a
Genes: CADM1, MIR216A

## hyperkinetic
Genes: POLG, SCN1A, SHANK3

## serine129
Genes: SNCAIP, TPPP

## hnk
Genes: IQGAP1, SP1

## engrailed
Genes: EN1, EN2, HTT, KDM5D, NR4A2, PCGF6

## hypofibrinogenemia
Decreased concentration of fibrinogen in the blood. (Human Phenotype Ontology, HP_0011900)
Genes: FGA, FGB, FGG

## ccd1
Genes: AXIN1, DIXDC1, DVL1

## sox2oct4
Genes: POU5F1, SOX2

## mediastinum
Genes: CCND1, ROS1

## glycolic
Genes: PARK7, TRPV1

## feet
Genes: GLI3, H19, MIPOL1, PRKN, SCN9A, USP6

## photoparoxysmal
Genes: BRD2, GRIN2A, SCN1A, TRPC4

## shroom2
shroom family member 2. The protein encoded by this gene shares significant similarities with the apical protein from Xenopus laevis which is implicated in amiloride-sensitive sodium channel activity. This gene is a strong candidate gene for ocular albinism type 1 syndrome. [provided by RefSeq, Jul 2008] (NCBI Entrez Gene Database, 357)
Genes: CDKN1A, POLD3, SHROOM2

## dienogest
Genes: CYP19A1, DCN, PTGS2, TLR4

## six2
SIX homeobox 2. This gene is a member of the vertebrate gene family which encode proteins homologous to the Drosophila 'sine oculis' homeobox protein. The encoded protein is a transcription factor which, like other members of this gene family, may be involved in limb or eye development. [provided by RefSeq, Dec 2008] (NCBI Entrez Gene Database, 10736)
Genes: SIX2, SIX6

## mir146ag
Genes: MIR146A, MIR149, MIR196A2, MIR499A

## suscpetibility
Genes: CYP1A1, VDR

## exostosin
Genes: EXTL3, REG1A

## foxj2
forkhead box J2.  (NCBI Entrez Gene Database, 55810)
Genes: FOXJ2, MIR34A, POU5F1

## ssti
Genes: APOA1, APOA4, APOC3

## fondaparinux
A synthetic pentasaccharide which, apart from the O-methyl group at the reducing end of the molecule, consists of monomeric sugar units which are identical to a sequence of five monomeric sugar units that can be isolated after either chemical or enzymatic cleavage of the polymeric glycosaminoglycans heparin and heparan sulfate. (Chemical Entities of Biological Interest Ontology, CHEBI_61033)
Genes: F2, HPSE, IL10, PF4

## pi103
Genes: MDM2, MTOR, TP53

## magea12
melanoma antigen family A12. This gene is closely related to several other genes clustered on chromosome X. These genes may be overexpressed in tumors. Multiple alternatively spliced variants encoding the same protein have been identified. [provided by RefSeq, Jun 2014] (NCBI Entrez Gene Database, 4111)
Genes: MAGEA12, MAGEA6, PADI2

## pargyline
Genes: MAOA, MAOB

